# ARNTL (basic helix-loop-helix ARNT like 1)

Organism: Homo sapiens
Source: ChEA3, GTEx co-expression library
Content: the 300 genes whose expression follows the factor's most closely across GTEx samples

Co-expressed genes (300):
LONRF3, INPP5K, RXRA, FKBP5, IL6R, WHAMM, BCL6, EXOC8, SPSB3, HSPBAP1, DEDD, RC3H1, LINC02035, ZXDC, SSH2, UBR2, UBOX5, CEBPB, ACSL1, KLHL8, DDX59, RAF1, RSBN1, KDM7A, ZBTB16,
FOXO3, FOXO1, PNRC1, SMG1P5, FNIP1, MPPE1, GPATCH3, TAF8, AP5B1, PHC2, AGO2, ABHD5, KDM4B, SLC7A6, UBAP1, VCPIP1, NR2C2, PIAS1, TFIP11, SLC6A6, ECHDC3, ZNF438, UBR5-DT, OSBPL11, USP15,
VTI1A, DPP9-AS1, INE1, LUCAT1, ZNF143, SCYL3, ZBTB34, RMC1, ABHD13, AGO4, USP39, HECA, ZNF592, CHUK, BIN3, TANK, KPNA1, FHIP2A, PIK3CB, HBP1, TCEAL8, ZNF586, STX11, UBALD2, STIM1,
TBC1D15, GAPVD1, MAP3K2, AOC2, GTF2B, SLC49A4, DIAPH1, ABRAXAS2, TADA2B, VCPKMT, NRBF2, USP38, CHST15, DAGLB, NRF1, WBP1L, LRRC57, LINC02289, YWHAQ, CFLAR-AS1, EIF1AD, C6orf47, TYW2, CYREN, ZRANB1,
BRD4, SH2B2, MTMR14, BACH1, NADK, CREBRF, CCDC174, PHAF1, SMNDC1, AKIRIN2, PER3, TAF6L, TEPSIN, RAMAC, COP1, DNTTIP1, TCP11L2, FBXO38, EIF4EBP2, NODAL, HEXIM2, EIF4EBP3, PSMD6-AS2, TRMO, SEMA3F-AS1,
SPPL2A, KBTBD4, MAPK14, ZNF394, TOX4, TOM1, ZFYVE1, CDC26, NFIL3, PPP1R3D, GATAD2B, CHMP1B, USF3, RPS6KA3, KLHL18, RBBP5, ERICH1, AFF1, CLIP1, ATG2A, LIPN, TMEM140, CRNKL1, ADPRM, ALKBH1,
TRIM52-AS1, RALGAPA2, ZNF230, TIRAP, PAPOLG, C14orf93, PPP6C, PHF20L1, ARRDC2, ZNF319, ZNF800, KAT6A, INTS12, LRRCC1, POLR3E, WDR26, FAM13A-AS1, SH2D1B, ATOSA, EEPD1, STK40, XRN1, ZNF317, WTAP, MAP2K6,
MKLN1, RNF144B, SLC31A2, SLC9A8, CLP1, NRDE2, TRAF6, SLC43A2, RELT, TBC1D25, ZNF865, STAT5B, YY1AP1, LINC00910, CBLL1, CFLAR, SLA, DENND3, NFATC3, YIPF1, PRPF18, WDR45, AQP9, MAP2K7, EXOC6,
FURIN, LACTB, DPP9, ZNF587B, GMEB1, PDK4, PIGH, NANOS1, CCNDBP1, FASTKD5, ZNF7, EAPP, ZCCHC2, UBE2D1, TBX15, SLC19A2, WDR74, MYNN, RNF135, SESN1, EMC3, CDYL, AXIN1, NQO2, INTS15,
GMEB2, PFKFB3, ZDHHC18, IPMK, C9orf72, ZBTB2, PRCC, SPAG16, CD55, CXorf38, SGF29, PCIF1, ZC3H3, EMB, SLC22A4, CEBPA, ARHGAP27P1, PGS1, MKNK2, E2F3, SEC24B, DHRS7, MED30, H2BC4, RNF149,
E2F6, GABRR2, STK17B, FRAT2, JAK1, UFD1, ARSG, EGLN1, MT1X, TMEM167B, MEFV, CRTC2, ZBTB43, MAVS, APBA3, GLRX, PIGBOS1, IL17RA, C5AR2, CDC42BPA, IRAK2, RIPOR2, NCF2, NEDD4, LIN37,
ZNF791, BRF2, TMEM11, KDM1B, DDX28, THAP11, RAB43, SLC15A4, IL18RAP, MIF4GD, ZNF408, USP10, MAP3K3, VIM-AS1, CSF2RA, SPRTN, TBCC, BLTP3B, NKAP, LINS1, PLAA, RARA-AS1, C2orf68, KCMF1, ARMC8
